Organism: Homo sapiens
Source: Harmonizome dataset TargetScan Predicted Nonconserved microRNA Targets
Set type: microRNA
Association: target gene-microRNA associations predicted using nonconserved miRNA seed sequences
Measurement: association by computational motif search

Genes (729):
XAGE2, CCDC47, ZNF506, HNRNPA3, NUP54, CD163, C5orf24, F5, NOS2, PARP4, TRAM1L1, MAVS, AP4E1, AGTR1, ZNF680, ADAM30, PIWIL3, SF3A1, GSTCD, CDK6, PARD3, CD5L, C3orf80, RBBP8, REG3G,
SMAD5, SPDYE3, GULP1, MFN1, RALA, ALG11, MGARP, MPHOSPH8, STEAP4, NDUFA7, ACADL, UEVLD, ZNF792, ADAMTSL5, NR2C1, CLDN16, CPSF2, ADH5, CHST7, EDIL3, B3GALT5, SPDYE6, BBS10, FBXO33, SPDYE1,
CYBRD1, JAK2, COQ6, EFHC2, HPGD, TRUB1, CCNY, AFDN, PRLR, MEIOC, ZNG1F, ZNG1E, ZNG1C, PCDHB9, BTLA, SLC30A7, RO60, SLU7, OPN1SW, MARCHF6, ZDHHC2, MSANTD4, SNX16, GABPB1, NUP50,
ZNG1B, ZNG1A, ATM, ZNF326, SEC22C, PRKG1, KIAA1586, AK3, FAM221A, RNF149, SMC6, KL, INSIG2, FCRL2, CLDN12, CABCOCO1, STIM2, DONSON, CFAP44, RAD54B, BRIX1, ZNF124, CDCA3, DEFA6, ING1,
CPD, FYB2, CREB1, NVL, CYP3A7, CACNB4, ZNF649, LSM14A, AKIRIN1, MDFIC, IKBIP, PCDH9, KIF20B, C5orf22, METTL6, LRRC7, UTP3, CMPK2, PIWIL1, RAPGEF4, RFC3, CDCA4, KREMEN1, C1QTNF9, MIPOL1,
GUCY1A1, MZT1, CCDC179, ADIPOQ, AQP3, INSIG1, RAB27B, TMEM65, FGF12, PHYHIPL, MMUT, SYT11, ASB3, FGG, KNSTRN, ADAMTSL3, ZNF322P1, PRKACB, CCSER1, DIPK1A, DNAJB4, ZRANB2, ZNF184, RBM24, MED29,
DRAM2, RIOX2, LIG3, LURAP1L, PRPF39, MYOZ2, KLHL23, GOLGA7, CAMK4, PAPLN, GPSM2, AKAP11, HOXD13, TNFSF10, GRIK2, STOML3, SACS, CENPQ, THAP1, PHOSPHO2-KLHL23, SCML1, SORCS1, ABI3BP, TNFRSF21, PTGR2,
EVI2A, CLDN8, PHF8, GTF3C3, TTPA, ECPAS, KRT222, HERPUD1, ORC5, DDX46, CDO1, MROH9, CLVS1, CHSY3, PAK1IP1, DPYS, DNAH8, NHLRC3, AIDA, ACAT2, PLEKHA1, ANKRD26, SCARF1, PABPC5, CHST9,
C10orf90, DUT, SHISAL2B, SESTD1, ZNF468, RGPD5, KRT28, C3orf38, IQCJ, PDLIM5, LYPD3, PAQR9, PDAP1, ZNF80, LRRC34, DPY19L4, SOX7, FAM50B, TMEM64, CAMLG, XPNPEP1, STEAP2, BTBD18, FMO5, DIRC1,
B3GALNT1, SANBR, MIER1, C21orf91, PCNP, ZNF239, NRK, LVRN, GOLGA5, RAB39A, SPINK5, ETNK1, DHRS7, TNIP2, IGF2BP3, ZMYND11, PRKAG2, ZRANB3, TM6SF1, ZNF273, CD9, USP48, KRT24, CDC14A, HIPK1,
NENF, GFPT1, CWC22, BMERB1, XCL2, MTA1, PARD6G, RAB3GAP2, SBF2, HLA-G, AP1AR, ACSL4, OTUD5, RGPD6, SERPINB2, COMMD2, TOMM20L, RGPD8, KDM7A, MTCP1, PPIL6, EXPH5, HNF4G, CNTN5, CKAP4,
PCMT1, SRP9, ABCB11, TDP2, ADAMDEC1, FAM20A, TVP23C, SLC22A10, ABCA8, PAFAH1B2, VSIG1, C6orf118, DCK, UGT2B7, LACTB, CYP20A1, SCN7A, TMEM242, SDC2, RNF128, CCDC137, TWSG1, RNASEH2B, ERLIN2, GPR160,
MAPKAPK5, FDFT1, FAM135A, BRWD1, STAP1, DNAJC10, NUGGC, ZNF624, MACIR, ZNF23, PARP12, GREB1, PROK2, MAIP1, NMNAT1, SUPT3H, ATRX, ARRDC4, CKS2, YPEL2, PRIMPOL, SPACA1, GJB7, TPMT, GORASP2,
ZNF28, RFPL2, DCTN6, TMX1, ADSS2, WNK3, CD109, IRF2BP2, ENPP4, COL11A1, SMARCE1, TIAM2, ISM1, THAP6, TRIM15, UNC45B, N4BP2, CEP83, PLEKHH2, MARCKS, SPDYE5, ZNF736, SAV1, ADAM18, PHC3,
C9orf72, TFDP3, SCAMP1, TRIM36, NCOR1, MTHFD1, MARCHF7, SGTB, BTBD7, CCNB1, MBIP, HHEX, LIPA, ERCC6L2, CSTF2T, PCDHB10, ERBB2, RIMOC1, TRAM1, AKAP8, DPY19L2, L3HYPDH, SLC6A4, TBC1D32, ZNF501,
PPP3R2, XCL1, MSH2, PCDH10, VLDLR, SOX30, CFDP1, PPIC, TP53INP1, UBQLN2, CHIC2, SKIL, RPS23, SVIP, FGFR1OP2, RNF111, PYHIN1, HNRNPM, ZFP91, TAT, NUFIP1, FAM161A, NEDD1, C4orf33, DISC1,
IFNL1, BOD1L1, PRKRA, STEEP1, G3BP1, PECR, CFAP210, FAM120C, NRG4, NKAIN3, MS4A12, EPB41L5, ITGAM, EFCAB13, ALG10, FAM111A, SHISA3, ZNRF2, DPH6, PEX3, BPTF, PTPRG, TMEM69, MTFR1, ZBTB11,
LRRC37B, SELENOP, PSMC2, KRT15, DCAF8L1, PDCD5, FMNL2, PPEF2, OXNAD1, HEMGN, LNX1, PARPBP, CYP7B1, TPRG1, SASS6, APLF, ANKEF1, CCL26, MCIDAS, ME2, FBXL3, DUS4L, SNX14, PRDX6, ANKRD20A1,
ANKRD20A2P, GRM5, MIS18BP1, RNF138, ECHDC1, HSF2BP, PRDM5, CDV3, SH3D19, TSNAX, ANKRD20A4P, PYROXD1, MEX3D, MTMR8, MTMR6, DIAPH3, LINC02909, STAT1, FAM174A, CLDND1, LRRC75A, KRIT1, CIP2A, SPOCK1, MYLK4,
ALDH3A2, ZC3H11A, ABCA12, TMEM258, CSGALNACT2, SLC71A1, STX17, SCCPDH, IL22RA2, GSDMA, NRCAM, LRP2, PBK, TMEM92, ZNF572, ARHGEF38, SEMA3E, CXCL11, CLCC1, SYNM, PHLDA1, RFX7, WBP4, HLTF, VPS41,
ACBD3, THOC2, EPS8, IRF8, FAM114A2, LRRIQ4, CANT1, RBMX, TPM1, WTAP, KANSL2, ZBED11, NALCN, RFPL3, RTN4, MSTN, CSTB, TUSC1, POLI, PGAM1, SLC39A11, TCEAL4, NPNT, AHCTF1, FGA,
SPATA6L, CAGE1, ERG, KIF15, ZNF627, PIGA, WWP2, SNX15, APOBEC3G, UGT8, GTF2H3, TRIM2, CYSLTR2, ZBTB20, CA8, EMP1, LCOR, HECTD2, MTX2, ZMYM1, ERCC6L, ZNHIT3, ZNF492, GOPC, ZKSCAN7,
ZCRB1, FZD6, PGAM4, RCN2, ATP11A, OIP5, METTL15, NDC1, FDXACB1, FOXJ3, HPSE, ASF1A, KLRC3, SNCA, ZNF587B, ARPC5, ZNF765, KCNC2, LIMS1, JHY, MRPL35, ZNF280B, FHIP1A, SPHKAP, G2E3,
B3GALT2, OTUD6B, CLYBL, DHRS1, STK24, CCDC186, FMR1NB, CBFB, MAP3K20, CCDC90B, MSR1, VWA8, CLEC2D, DSC1, PLAG1, PLPP6, METTL9, OGN, SLFN5, PDE8B, ZNF117, PREPL, RFTN2, TRPC5, TMPRSS11F,
SRSF3, EIF2AK2, PRKAA2, UTRN, HSPB8, ZKSCAN3, APOL4, CRIPT, NBEA, WDR82, TNFAIP8, RAD1, RAMAC, PDE6D, CIRBP, P2RY1, ZNF814, HLA-A, LRRC58, TMEM161B, OLIG1, GPR171, ELK3, FNDC7, PTPRC,
DCAF13, CLCN4, TRIM9, GPR65, RPS6KA5, GTF2H5, ALG10B, JADE1, OR4C11, NUDT10, TASOR, TRIM37, VDAC2, CAPN2, OCLN, RHPN2, SMIM10, HEY1, TRMT13, NAALAD2, SMIM3, ATRN, SBNO1, ABCC4, MRPL1,
PTPRE, SDHB, FSIP1, CDY1B, EFCAB5, DUSP19, PTPRR, DNAH12, UBP1, RNF146, OMA1, SGPP1, SYNJ2BP, ME1, ANKRD20A3P, PRPF4, SLAIN1, HIBADH, UBE2F, TSN, SEC22B, DCLK1, CDY1, HDIP1, ADAMTS2,
MAB21L3, LRRN3, PLAGL2, FBXO28, DPP8, PHRF1, TMEM167B, PLEKHG4B, AHSA2P, UFM1, JUND, PLPPR5, CUL4A, ATPSCKMT, PURG, MFSD6L, CELSR3, SMG1, FOXN2, FRG2, CHN1, VTA1, AMFR, FRMD6, SLC7A1,
GSPT2, EFEMP1, FERMT3, SERINC5, ASZ1, CIMAP1A, STK35, TLR7, SLC9A2, COG7, ZNF148, POLR1D, RBM44, RAD51AP1, EXTL2, EPCIP, SMPX, RTN1, EHMT1, LRRC42, CEP97, SLC25A30, YY2, GASK1A, LRAT,
ZDHHC13, GPM6B, ZC3HAV1L, SETD3

Set: hsa-miR-548w
Link: http://www.targetscan.org/cgi-bin/targetscan/vert_70/targetscan.cgi?mirg=hsa-miR-548w
